Organism: Homo sapiens
Source: Probes & Drugs

Targets (20):
- ALDH1A1 (aldehyde dehydrogenase 1 family member A1): biochemical pActivity 4.5
- FBXO3 (F-box protein 3): biochemical pActivity 4.8
- MEN1 (menin 1): biochemical pActivity 4.47
- TP53 (tumor protein p53): biochemical pActivity 6.9
- KMT2A (lysine methyltransferase 2A): biochemical pActivity 4.47
- FFP: biochemical pActivity 4.25
- HSD17B10 (hydroxysteroid 17-beta dehydrogenase 10): biochemical pActivity 4.6
- HTT (huntingtin): biochemical pActivity 4.9
- ALOX12 (arachidonate 12-lipoxygenase, 12S type): biochemical pActivity 4.9
- TGR: biochemical pActivity 4.55
- KDM4E (lysine demethylase 4E): biochemical pActivity 4.9
- RORC (RAR related orphan receptor C): biochemical pActivity 4.93
- ALOX15 (arachidonate 15-lipoxygenase): biochemical pActivity 4.8
- HPGD (15-hydroxyprostaglandin dehydrogenase): biochemical pActivity 4.55
- MAPK1 (mitogen-activated protein kinase 1): biochemical pActivity 5.0
- L3MBTL1 (L3MBTL histone methyl-lysine binding protein 1): biochemical pActivity 4.4
- PTPN11 (protein tyrosine phosphatase non-receptor type 11): biochemical pActivity 6.0
- POLB (DNA polymerase beta): biochemical pActivity 4.8
- MAPT (microtubule associated protein tau): biochemical pActivity 4.65
- RECQL (RecQ like helicase): biochemical pActivity 4.4

Compound: PD231253
